# nephrotic syndrome type 24

Organism: Saccharomyces cerevisiae S288C
Source: Alliance of Genome Resources disease annotations
Evidence codes: IEA electronic annotation

A familial nephrotic syndrome characterized by onset of proteinuria and hypoalbuminemia in early childhood, although onset in the second decade has been reported. that has material basis in homozygous or compound heterozygous mutation in the DAAM2 gene on chromosome 6p21.

Associated genes (1):
- BNI1 (formin BNI1): implicated via orthology, IEA based on DAAM2 (Hsa)

Identifier: DOID:0061194
Synonyms: DAAM2-RELATED CONDITION; NPHS24
Parent terms: is a autosomal recessive disease; is a familial nephrotic syndrome
